Organism: Homo sapiens
Source: ChEA3 tissue library, brain
Content: genes co-expressed with the factor in samples of this tissue

Co-expressed genes (300):
FABP5P12, RAET1G, RP11-1079K10.1, CUL1P1, RP11-190G13.4, TOMM22P5, RP11-548K12.6, RPS20P24, PDCD5P2, RP11-330H6.5, ANTXR2, MICAL2, RP11-21C4.4, TAGLN2, SLC16A5, NIBAN2, RP11-146F11.2, PIEZO1, DPEP2, FOSL1, SLC4A2, RP11-42D20.1, PCDHB9, FLNA, VASP,
RP11-14I17.1, S100A16, RPS7P13, SMKR1, WDR1, PTK7, PPIB, CAVIN1, GLT8D2, MYOF, P4HB, MSN, CAPN2, LOXL1, HSPD1P16, FLNC, S100A11, GJD3, RP5-1049N15.2, CCR6, RHOC, HSD3B7, FLNB, TGFB1, SH2D4A,
HNRNPA1P44, MYH9, ZNF577, SEPTIN9, PXN, BMP1, CALR, TRIOBP, RP11-589F5.4, SZRD1, SHC1, SBNO2, KIRREL1, ITPR3, LAMA5, GANAB, FXYD5, PITX3, S100A6, SH3BP4, PLP2, ITGB1, HNRNPA1P32, FKBP10, LAMC1,
LRP10, SPATA2P1, TLN1, IRAK1, MOGS, RPS2P5, IQGAP1, SLC39A7, CD151, TOR4A, PCDHB6, ITGA3, PLEKHG4, SPOCD1, LGALS1, RP11-552O4.2, RAVER1, TRIM28, AC016727.3, MMP2, GBP5, VIM, ACTN4, CHPF, CBX8,
FAM151B, KCNN4, STEAP3, LAMB2, GRN, SLC12A4, S100A10, TCIRG1, HNRNPA1P8, TRAM2, DAPK3, MAP3K6, RP11-763B22.11, HSPG2, DLL1, XXBAC-BPG246D15.9, IGF2R, ZNF763, MRC2, LAMB1, MYL6, SEC61A1, SFN, PFN1, CLIC4,
ANXA1, TSPAN4, CD109, MYO1C, CAP1, ADAM9, SELENON, FN1, RPL27AP8, ACTN1, MMP14, PKP3, LRRC59, FLII, AGRN, CTNND1, MYO1B, KRT7, LEPROT, TNFRSF12A, PA2G4P1, GNG12, RP11-452J6.2, PLAU, ADAMTS12,
NPLOC4, LOXL2, EMP1, EMP3, OSMR, AJUBA, ZYX, PERM1, CHURC1-FNTB, EFEMP2, RP11-206F17.2, PLOD2, PPM1G, PACSIN3, CAVIN3, TMEM214, LGALS3, VCL, G6PD, PDIA3, ARSI, CALU, NT5DC2, RPL39, FSTL1,
RHOD, ACLY, ERRFI1, WBP1L, LIMA1, EZR, LMNB2, SPINT1, FKBP9, ARPC1B, CAPG, CAV1, GAST, COL6A2, RP11-312J18.5, LRP5, CNN2, HDLBP, C1QTNF6, SPATA1, RPL17P3, CTD-2593A12.4, GALNT10, KRT19, TPM4,
SLC7A5, TMEM232, DGKA, ECE1, INPPL1, CTB-60B18.22, GCN1, CDKN1A, RETSAT, PKM, ULBP3, TNFRSF1A, TGM2, PAQR7, ITGA5, ERGIC1, MVP, BNC1, PPP1R18, RP11-744H18.1, CRYBG1, CTAGE8, HSD17B14, TMOD3, KRT80,
FZD6, LAMC2, EHBP1L1, FNDC3B, ELK3, NPM1P23, RPL10P14, EHD2, PDIA4, HMGA1, CGB7, ACOT6, PLOD1, CLDN7, COL4A2, FOXL1, CD164, AKT1, GALNT2, OCEL1, EIF4G1, FUCA2, ODAD2, SERPINH1, RPL8,
NFKB2, PDLIM7, HDGF, FOXM1, RAC1P5, TMCO4, GPRC5A, F2RL1, ACTB, TXNDC5, TRIP10, TGFB1I1, CTNNA1, DCBLD2, GNS, RRBP1, NCSTN, OR51Q1, HOXD9, MYL12A, PLXNB2, POGLUT3, PARVA, SCARF2, PLCB3,
RPL21P40, COL5A1, LASP1, CCND1, P3H1, ITGB5, ANXA5, LATS2, NFKBIE, TRIM25, CCNE1, TEAD1, FBLIM1, TMED9, RCOR1, APCDD1L, HNRNPA1P23, TRIP6, AK3P2, JUP, LIF, BLK, UFSP1, SQOR, ZNF552

Transcription factor: ZBTB42 (zinc finger and BTB domain containing 42)
